Organism: Drosophila melanogaster
Source: FlyEnrichr library GO Biological Process 2018
Set type: genes annotated to a Gene Ontology biological process

Genes (10):
Bug22 CG6805 CG9784 ena Fhos Sema1a Sema1b Sema2a Sema2b Sema5c

Gene list: positive regulation of cell motility (GO:2000147)
